Organism: Homo sapiens
Source: Harmonizome dataset GO Molecular Function Annotations 2015
Set type: molecular function

Genes (17):
CXCL3, CXCL12, TFF2, ITCH, CXCL10, CXCL5, CXCL2, PF4, CXCL1, PF4V1, CXCL13, PPBP, YARS1, CXCL9, CXCL6, CXCL11, CXCL8

Gene set: cxcr chemokine receptor binding
Interacting selectively and non-covalently with a chemokine receptor in the CXCR family. (Gene Ontology, GO_0045236)
Link: http://amigo.geneontology.org/amigo/term/GO:0045236
